Organism: Homo sapiens
Source: DGIdb

Targets (4):
- CYP1A2 (cytochrome P450 family 1 subfamily A member 2): DTC
- KDM4E (lysine demethylase 4E): DTC
- HSD17B10 (hydroxysteroid 17-beta dehydrogenase 10): DTC
- POLK (DNA polymerase kappa): DTC

Compound: AG-99
